Organism: Escherichia coli K-12
Source: Gene Ontology annotations
Aspect: molecular function
Evidence codes: IEA electronic annotation

Genes annotated directly (1):
- cobC: enables, IEA

GO term: alpha-ribazole phosphatase activity
Catalysis of the reaction: alpha-ribazole 5'-phosphate + H2O = alpha-ribazole + phosphate.
Identifier: GO:0043755
Synonyms: alpha-ribazole-5'-P phosphatase activity; alpha-ribazole-5'-phosphate phosphohydrolase activity
Parent terms: is a phosphatase activity
